GIMAP6
Homo sapiens, Harmonizome dataset Pathway Commons Protein-Protein Interactions

GTPase, IMAP family member 6. This gene encodes a member of the GTPases of immunity-associated proteins (GIMAP) family. GIMAP proteins contain GTP-binding and coiled-coil motifs, and may play roles in the regulation of cell survival. Decreased expression of this gene may play a role in non-small cell lung cancer. Alternatively spliced transcript variants encoding multiple isoforms have been observed for this gene, which is found in a cluster with seven additional GIMAP genes on the long arm of chromosome 7. [provided by RefSeq, Sep 2011] (NCBI Entrez Gene Database, 474344)

Link: http://www.ncbi.nlm.nih.gov/gene/474344
Set type: interacting protein
Association: protein-protein associations from low-throughput or high-throughput protein-protein interaction data
Measurement: association by data aggregation

Genes (1):
- APP (amyloid beta precursor protein)
